Organism: Homo sapiens
Source: miEAA, miRPathDB GO Biological process mature

microRNAs (8):
hsa-miR-130a-3p, hsa-miR-34a-5p, hsa-miR-149-5p, hsa-miR-130b-3p, hsa-miR-4727-3p, hsa-miR-34c-5p, hsa-miR-106a-5p, hsa-miR-26a-5p

microRNA set: myofibril assembly
